microRNA set: mir-4427
Organism: Homo sapiens
Source: miEAA, miRBase Family precursor

microRNAs (1):
- hsa-mir-4427
